microRNA set: GO0007283 spermatogenesis
Species: Rattus norvegicus
Database: miEAA, miRWalk GO mature

microRNAs (7):
- rno-miR-1-3p
- rno-miR-127-3p
- rno-miR-21-5p
- rno-miR-221-3p
- rno-miR-222-3p
- rno-miR-34a-5p
- rno-miR-98-5p
